Organism: Xenopus laevis
Source: Xenbase phenotype annotations

Genes whose perturbation gives this phenotype (2):
- sfrp5.L (secreted frizzled-related protein 5 L homeolog): morpholino injection PMID:18981481
- sfrp5.S (secreted frizzled-related protein 5 S homeolog): morpholino injection PMID:18981481

Phenotype: increased apoptosis in foregut
An increased occurrence of apoptotic process in foregut.
Identifier: XPO:0133712
